glutamate synthase (NADPH) activity
Escherichia coli K-12, Gene Ontology annotations

Catalysis of the reaction: 2 L-glutamate + NADP+ = 2-oxoglutarate + L-glutamine + H+ + NADPH. This is a two-step reaction: (a) L-glutamate + NH4+ = L-glutamine + H2O, (b) L-glutamate + NADP+ + H2O = NH4+ + 2-oxoglutarate + NADPH + H+.

Identifier: GO:0004355
Synonyms: NADPH GOGAT
Parent terms: is a glutamate synthase activity
Aspect: molecular function
Evidence codes: IDA direct assay; IEA electronic annotation

Genes annotated directly (2):
- gltD (glutamate synthase subunit GltD): enables, IDA PMID:4565085; IEA
- gltB (glutamate synthase subunit GltB): enables, IDA PMID:4565085; IEA

Complexes and other annotated entities (1):
- Glutamate synthase [NADPH] complex: enables, IDA PMID:4565085
